propranolol pharmacodynamics pathway
Rattus norvegicus, Rat Genome Database Pathway Ontology annotations

The pathway of propanolol-target interaction and of the biochemical or physiological responses to drug. The drug is non-selective blocker of adrenergic receptor beta. Genetic variations can cause differences in the response of the organism to the drug.

Identifier: PW:0001854
Parent terms: is a propranolol drug pathway
Evidence codes: ISO sequence orthology

Genes annotated directly: ISO from SMPDB (59):
- Abcc8 (ATP binding cassette subfamily C member 8)
- Abcc9 (ATP binding cassette subfamily C member 9)
- Adrb1 (adrenoceptor beta 1)
- Agtr1a (angiotensin II receptor, type 1a)
- Atp1a1 (ATPase Na+/K+ transporting subunit alpha 1)
- Atp1a2 (ATPase Na+/K+ transporting subunit alpha 2)
- Atp1a3 (ATPase Na+/K+ transporting subunit alpha 3)
- Atp1a4 (ATPase Na+/K+ transporting subunit alpha 4)
- Atp1b1 (ATPase Na+/K+ transporting subunit beta 1)
- Atp1b2 (ATPase Na+/K+ transporting subunit beta 2)
- Atp1b3 (ATPase Na+/K+ transporting subunit beta 3)
- Atp1b4 (ATPase Na+/K+ transporting family member beta 4)
- Atp2a2 (ATPase sarcoplasmic/endoplasmic reticulum Ca2+ transporting 2)
- Cacna1c (calcium voltage-gated channel subunit alpha1 C)
- Cacna1g (calcium voltage-gated channel subunit alpha1 G)
- Cacna1h (calcium voltage-gated channel subunit alpha1 H)
- Cacna2d2 (calcium voltage-gated channel auxiliary subunit alpha2delta 2)
- Cacnb1 (calcium voltage-gated channel auxiliary subunit beta 1)
- Calm1 (calmodulin 1)
- Chrm2 (cholinergic receptor, muscarinic 2)
- Dlg1 (discs large MAGUK scaffold protein 1)
- Fxyd2 (FXYD domain-containing ion transport regulator 2)
- Hcn4 (hyperpolarization activated cyclic nucleotide-gated potassium channel 4)
- Itpr1 (inositol 1,4,5-trisphosphate receptor, type 1)
- Kcna5 (potassium voltage-gated channel subfamily A member 5)
- Kcnd3 (potassium voltage-gated channel subfamily D member 3)
- Kcne1 (potassium voltage-gated channel subfamily E regulatory subunit 1)
- Kcne2 (potassium voltage-gated channel subfamily E regulatory subunit 2)
- Kcnh2 (potassium voltage-gated channel subfamily H member 2)
- Kcnip2 (potassium voltage-gated channel interacting protein 2)
- Kcnj11 (potassium inwardly-rectifying channel, subfamily J, member 11)
- Kcnj2 (potassium inwardly-rectifying channel, subfamily J, member 2)
- Kcnj3 (potassium inwardly-rectifying channel, subfamily J, member 3)
- Kcnj4 (potassium inwardly-rectifying channel, subfamily J, member 4)
- Kcnj5 (potassium inwardly-rectifying channel, subfamily J, member 5)
- Kcnj8 (potassium inwardly-rectifying channel, subfamily J, member 8)
- Kcnk1 (potassium two pore domain channel subfamily K member 1)
- Kcnq1 (potassium voltage-gated channel subfamily Q member 1)
- Mylk (myosin light chain kinase)
- Plcb1 (phospholipase C beta 1)
- Pln (phospholamban)
- Prkaca (protein kinase cAMP-activated catalytic subunit alpha)
- Prkar1a (protein kinase cAMP-dependent type I regulatory subunit alpha)
- Ryr2 (ryanodine receptor 2)
- Scn5a (sodium voltage-gated channel alpha subunit 5)
- Slc8a1 (solute carrier family 8 member A1)
- Snta1 (syntrophin, alpha 1)
- Sntb1 (syntrophin, beta 1)
- Sntb2 (syntrophin, beta 2)
- Tnnc1 (troponin C1, slow skeletal and cardiac type)
- Tnnc2 (troponin C2, fast skeletal type)
- Tnni1 (troponin I1, slow skeletal type)
- Tnni2 (troponin I2, fast skeletal type)
- Tnni3 (troponin I3, cardiac type)
- Tnnt1 (troponin T1, slow skeletal type)
- Tnnt2 (troponin T2, cardiac type)
- Tnnt3 (troponin T3, fast skeletal type)
- Tpm1 (tropomyosin 1)
- Tpm2 (tropomyosin 2)
